GO term: mitochondrial large ribosomal subunit binding
Species: Drosophila melanogaster
Database: Gene Ontology annotations
Description: Binding to a mitochondrial large ribosomal subunit.
Identifier: GO:0140978
Synonyms: mitochondrial ribosomal large subunit binding
Parent terms: is a ribosomal large subunit binding; is a mitochondrial ribosome binding
Aspect: molecular function
Evidence codes: IBA biological aspect of ancestor; ISS sequence or structural similarity

Genes annotated directly (2):
- CG10628 (uncharacterized protein): enables, ISS
- CG9166 (uncharacterized protein): enables, IBA
